Disease: renal hypomagnesemia 2
Species: Xenopus laevis
Database: Alliance of Genome Resources disease annotations
Description: A hypomagnesemia characterized by autosomal dominant inheritance of hypomagnesemia due to renal magnesium loss that has material basis in heterozygous mutation in the FXYD2 gene on chromosome 11q23.
Identifier: DOID:0060885
Synonyms: autosomal dominant primary hypomagnesemia with hypocalciuria; FXYD2-RELATED CONDITION; HOMG2; magnesium loss, isolated renal; magnesium wasting, renal
Parent terms: is a primary hypomagnesemia; is a renal tubular transport disease
Evidence codes: IEA electronic annotation

Associated genes (2):
- fxyd2.L (FXYD domain containing ion transport regulator 2 L homeolog): implicated via orthology, IEA based on FXYD2 (Hsa)
- fxyd2.S (FXYD domain containing ion transport regulator 2 S homeolog): implicated via orthology, IEA based on FXYD2 (Hsa)
